cfa-miR-125b
Canis lupus familiaris, miRDB v6.0

Method: targets predicted by MirTarget, scored from 50 to 100; a score above 80 is most likely real

Predicted targets, score 80 to 90 (52):
- AJUBA (ajuba LIM protein)
- BAG4 (BAG cochaperone 4)
- BAP1 (BRCA1 associated deubiquitinase 1)
- CA12 (carbonic anhydrase 12)
- CASP2 (caspase 2)
- CD6 (CD6 molecule)
- CDR2L (cerebellar degeneration related protein 2 like)
- CELSR3 (cadherin EGF LAG seven-pass G-type receptor 3)
- CGN (cingulin)
- CYLD (CYLD lysine 63 deubiquitinase)
- DIRAS1 (DIRAS family GTPase 1)
- DIS3L2 (DIS3 like 3'-5' exoribonuclease 2)
- DRC11 (dynein regulatory complex subunit 11)
- DTX4 (deltex E3 ubiquitin ligase 4)
- EFEMP2 (EGF containing fibulin extracellular matrix protein 2)
- FRMD5 (FERM domain containing 5)
- GCNT1 (glucosaminyl (N-acetyl) transferase 1)
- HIC2 (HIC ZBTB transcriptional repressor 2)
- KCNK10 (potassium two pore domain channel subfamily K member 10)
- KLC2 (kinesin light chain 2)
- LFNG (LFNG O-fucosylpeptide 3-beta-N-acetylglucosaminyltransferase)
- LOC491382 (zinc finger protein 658)
- MAP3K13 (mitogen-activated protein kinase kinase kinase 13)
- MCMDC2 (minichromosome maintenance domain containing 2)
- MEIS2 (Meis homeobox 2)
- NCAN (neurocan)
- NEU1 (neuraminidase 1)
- NIPAL4 (NIPA like domain containing 4)
- NRM (nurim)
- PAFAH1B1 (platelet activating factor acetylhydrolase 1b regulatory subunit 1)
- PRTG (protogenin)
- RAPGEF5 (Rap guanine nucleotide exchange factor 5)
- REST (RE1 silencing transcription factor)
- RFXANK (regulatory factor X associated ankyrin containing protein)
- RNF225 (ring finger protein 225)
- SAPCD2 (suppressor APC domain containing 2)
- SCARB1 (scavenger receptor class B member 1)
- SEL1L (SEL1L adaptor subunit of ERAD E3 ubiquitin ligase)
- SEMA4D (semaphorin 4D)
- SIRAL2 (SIR2 antiphage like 2)
- SLC25A53 (solute carrier family 25 member 53)
- SLC35A4 (solute carrier family 35 member A4)
- SLITRK6 (SLIT and NTRK like family member 6)
- TAF9B (TATA-box binding protein associated factor 9b)
- TOR2A (torsin family 2 member A)
- TRIAP1 (TP53 regulated inhibitor of apoptosis 1)
- TRIL (TLR4 interactor with leucine rich repeats)
- UBN1 (ubinuclein 1)
- UTP6 (UTP6 small subunit processome component)
- WSCD1 (WSC domain containing 1)
- ZFP62 (ZFP62 zinc finger protein)
- ZNF518A (zinc finger protein 518A)

Predicted targets, score 90 to 100 (32):
ANPEP, BLZF1, BMF, C7H1orf74, CDC42BPG, DRAM2, DUS1L, E2F2, EIF1AD, ENPEP, ENPP1, KCNIP3, KCNS3, MIP, NECAB3, NLRP1, NRXN1, OSBPL9, PPP4R3A, RAB3D, RC3H2, RNASE12, SCN2B, SH3TC2, SLC25A35,
STARD13, TMEM161B, TSEN54, VPS4B, VTCN1, WARS1, ZSCAN29

Transcript models since retired from RefSeq, score 80 or more (169):
XM_005628742, XM_014121152, XM_005636618, XM_005629485, XM_014121156, XM_014113715, XM_005622510, XM_014113079, XM_014110375, XM_005631446, XM_847003, XM_005639797, XM_014111198, XM_014106875, XM_014116111, XM_005630153, XM_014117366, XM_003639926, XM_544713, XM_014109378, XM_014117522, XM_005623725, XM_005641561, XM_540138, XM_014120562,
XM_005638071, XM_014111844, XM_014114645, XM_848443, XM_005621128, XM_014122150, XM_014108219, XM_005626103, XM_005625695, XM_005639796, XM_005626270, XM_005638336, XM_014117509, XM_014111845, XM_014117517, XM_014113077, XM_005623727, XM_005619882, XM_535503, XM_014111699, XM_014117523, XM_005626094, XM_014116019, XM_005624931, XM_005640152,
XM_014113717, XM_014116018, XM_005630310, XM_014111698, XM_541828, XM_005618654, XM_014122154, XM_014116157, XM_005637717, XM_014117969, XM_005623728, XM_005621789, XM_014113721, XM_005630155, XM_014118822, XM_014115178, XM_005638235, XM_014122353, XM_005641562, XM_014111197, XM_546150, XM_014108956, XM_857973, XM_014117287, XM_014113718,
XM_014112433, XM_014121319, XM_014121154, XM_547456, XM_005615843, XM_849254, XM_005620210, XM_005620306, XM_850110, XM_005621790, XM_005638234, XM_005636103, XM_005615959, XM_005622509, XM_543942, XM_005635472, XM_544017, XM_014121155, XM_014109570, XM_005636104, XM_848143, XM_014113716, XM_014120563, XM_005620211, XM_005637569,
XM_005636102, XM_005617918, XM_014108220, XM_014115072, XM_014107252, XM_005624701, XM_005630663, XM_005635849, XM_014121318, XM_005629008, XM_014117524, XM_844638, XM_014117600, XM_538380, XM_005620209, XM_005638070, XM_537685, XM_014117512, XM_014116839, XM_014116156, XM_014109614, XM_005624174, XM_014113714, XM_014111701, XM_005627072,
XM_014109288, XM_005627073, XM_014121151, XM_005630618, XM_005620773, XM_005630616, XM_014109632, XM_014117283, XM_014110376, XM_005636099, XM_014111196, XM_014118910, XM_014107367, XM_005620313, XM_014109615, XM_014113080, XM_014108955, XM_014108954, XM_005641560, XM_545655, XM_005629483, XM_005624700, XM_005621788, XM_005638337, XM_005638474,
XM_005641559, XM_014117525, XM_014113078, XM_005630617, XM_014119377, XM_005620267, XM_014119378, XM_014120543, XM_014112098, XM_014121153, XM_014122291, XM_005638069, XM_014119721, XM_014109633, XM_538105, XM_005619879, XM_014107520, XM_005624930, XM_014114751
